Organism: Homo sapiens
Source: Harmonizome dataset Pathway Commons Protein-Protein Interactions
Set type: interacting protein
Association: protein-protein associations from low-throughput or high-throughput protein-protein interaction data
Measurement: association by data aggregation

Genes (120):
ATP2B1, ATP2B2, ATP2B3, ATP2B4, CACNA1A, CACNA1B, CACNA1C, CACNA1D, CACNA1E, CACNA2D2, CACNA2D3, CACNB1, CACNB2, CACNB3, CACNB4, CACNG2, CACNG4, CAST, CATSPER1, CATSPER2, CATSPER3, CATSPER4, CATSPERB, CATSPERD, CATSPERG,
CCT2, CCT3, CCT4, CCT5, CCT6A, CCT7, CCT8, CDC5L, CEP43, CLIC2, CNGA1, CNGB1, CTTNBP2, CTTNBP2NL, ERC2, FKBP1B, GIT1, GRIA2, GRIA3, HTR3A, HTR3B, HTR3C, HTR3D, IGBP1, ITPR1,
ITPR2, ITPR3, ITSN1, MCOLN1, MCOLN2, MCOLN3, MOB4, ORAI1, P2RX1, PPFIA1, PPFIA3, PPFIBP1, PPFIBP2, PPME1, PPP2CA, PPP2R1A, PPP2R1B, PPP2R2A, PPP2R2D, PPP2R3B, PPP2R5A, PPP2R5B, PPP2R5C, PPP2R5D, PPP2R5E,
PTPRD, PTPRF, PTPRG, PTPRS, RAB3A, RYR1, RYR2, RYR3, SLC17A7, SLC18A2, SLC18A3, SLMAP, SRI, STIM1, STRIP1, STRN, STRN3, STRN4, SYT1, TCP1, TPCN1, TPCN2, TRDN, TRPA1, TRPC1,
TRPC3, TRPC4, TRPC4AP, TRPC5, TRPC6, TRPC7, TRPM1, TRPM2, TRPM3, TRPM6, TRPM7, TRPM8, TRPV1, TRPV2, TRPV3, TRPV4, TRPV5, TRPV6, UBC, VAMP2

Gene set: PPFIA2
protein tyrosine phosphatase, receptor type, f polypeptide (PTPRF), interacting protein (liprin), alpha 2. The protein encoded by this gene is a member of the LAR protein-tyrosine phosphatase-interacting protein (liprin) family. Liprins interact with members of LAR family of transmembrane protein tyrosine phosphatases, which are known to be important for axon guidance and mammary gland development. It has been proposed that liprins are multivalent proteins that form complex structures and act as scaffolds for the recruitment and anchoring of LAR family of tyrosine phosphatases. This protein has been shown to bind the calcium/calmodulin-dependent serine protein kinase (MAGUK family) protein (also known as CASK) and proposed to regulate higher-order brain functions in mammals. Alternative splicing results in multiple transcript variants. [provided by RefSeq, Sep 2013] (NCBI Entrez Gene Database, 8499)
Link: http://www.ncbi.nlm.nih.gov/gene/8499
